# abl

Organism: Homo sapiens
Source: Harmonizome dataset GeneRIF Biological Term Annotations
Set type: biological term
Association: gene-biological term associations from literature-supported statements describing functions of genes
Measurement: association by literature curation

Genes (60):
ABI1 ABL1 ABL2 ANGPT1 APP AURKA BCR BIN1 BTK CALM1 CAV1 CDKN1B CRK CRKL CSK DOCK1 EGFR EIF4B ETV6 FES FGFR1 HBEGF ID1 IL1A IL1B
IL3 JAK2 KAT5 KIT LYN MAPK7 MAPT MMP9 MTOR MTTP MYC MYLK NEDD9 PDGFRA PDGFRB PIK3R2 PIM1 PIM2 PRKAA1 PTPN11 RAG1 RAG2 RAP1A RAPGEF1 RIN1
SPTLC1 SRC SRCIN1 SSBP2 TEK TRIM4 TWIST1 WASF2 WEE1 ZMYM2
